Set: PMC3708280 F3
Species: Homo sapiens
Database: Enrichr library PFOCR Pathways 2023
Study: PMC3708280
Set type: genes read from a pathway figure of a published paper
Resource: https://pfocr.wikipathways.org/

Genes (12):
- APC (APC regulator of Wnt signaling pathway)
- BMP4 (bone morphogenetic protein 4)
- CDK1 (cyclin dependent kinase 1)
- EGF (epidermal growth factor)
- GSK3B (glycogen synthase kinase 3 beta)
- HES1 (hes family bHLH transcription factor 1)
- HEY1 (hes related family bHLH transcription factor with YRPW motif 1)
- LMO7 (LIM domain 7)
- MTOR (mechanistic target of rapamycin kinase)
- MYF5 (myogenic factor 5)
- PPA2 (inorganic pyrophosphatase 2)
- SMAD4 (SMAD family member 4)
